Organism: Mus musculus
Source: RegNetwork

Targets (1):
- Rfx2 (regulatory factor X, 2 (influences HLA class II expression))

Regulator: Mynn (myoneurin)
